# pyridoxal binding

Organism: Mus musculus
Source: Gene Ontology annotations
Aspect: molecular function
Evidence codes: ISO sequence orthology; ISS sequence or structural similarity

Binding to pyridoxal, 3-hydroxy-5-(hydroxymethyl)-2-methylpyridine-4-carbaldehyde, a form of vitamin B6.

Genes annotated directly (2):
- Pdxk (pyridoxal (pyridoxine, vitamin B6) kinase): enables, ISO
- Gldc (glycine decarboxylase): enables, ISS

Identifier: GO:0070280
Parent terms: is a cation binding; is a vitamin B6 binding
